Set: coils
Species: Homo sapiens
Database: Harmonizome dataset GeneRIF Biological Term Annotations
Set type: biological term
Association: gene-biological term associations from literature-supported statements describing functions of genes
Measurement: association by literature curation

Genes (8):
- AQP5 (aquaporin 5)
- NDC80 (NDC80 kinetochore complex component)
- NHEJ1 (non-homologous end joining factor 1)
- SKA1 (spindle and kinetochore associated complex subunit 1)
- SKA2 (spindle and kinetochore associated complex subunit 2)
- SKA3 (spindle and kinetochore associated complex subunit 3)
- SMC2 (structural maintenance of chromosomes 2)
- XRCC4 (X-ray repair cross complementing 4)
